Gene set: Human adenovirus 11a L5 fiber protein
Species: Homo sapiens
Database: Enrichr library Virus-Host PPI P-HIPSTer 2020
Set type: human proteins that interact, or are predicted to interact, with a virus or viral protein
Resource: http://phipster.org/

Genes (33):
- APOH (apolipoprotein H)
- ARHGEF4 (Rho guanine nucleotide exchange factor 4)
- ATM (ATM serine/threonine kinase)
- BAG3 (BAG cochaperone 3)
- BRCA1 (BRCA1 DNA repair associated)
- BTNL2 (butyrophilin like 2)
- C4BPA (complement component 4 binding protein alpha)
- CD46 (CD46 molecule)
- CD55 (CD55 molecule (Cromer blood group))
- CD8A (CD8 subunit alpha)
- CFH (complement factor H)
- CFHR1 (complement factor H related 1)
- CFHR2 (complement factor H related 2)
- CSMD1 (CUB and Sushi multiple domains 1)
- CSMD2 (CUB and Sushi multiple domains 2)
- CSMD3 (CUB and Sushi multiple domains 3)
- CXADR (CXADR cell adhesion molecule)
- EGFR (epidermal growth factor receptor)
- ELAVL1 (ELAV like RNA binding protein 1)
- EP300 (EP300 lysine acetyltransferase)
- F13B (coagulation factor XIII B chain)
- FN1 (fibronectin 1)
- GRB2 (growth factor receptor bound protein 2)
- ILK (integrin linked kinase)
- NOTCH1 (notch receptor 1)
- SELP (selectin P)
- SEZ6L2 (seizure related 6 homolog like 2)
- SRC (SRC proto-oncogene, non-receptor tyrosine kinase)
- STAT1 (signal transducer and activator of transcription 1)
- STAT3 (signal transducer and activator of transcription 3)
- SVEP1 (sushi, von Willebrand factor type A, EGF and pentraxin domain containing 1)
- VCAM1 (vascular cell adhesion molecule 1)
- VSIG8 (V-set and immunoglobulin domain containing 8)
